# WAY-624485

Organism: Homo sapiens
Source: Probes & Drugs

Targets (7):
- SKA: biochemical pActivity 5.52
- RORC (RAR related orphan receptor C): biochemical pActivity 4.45
- FFP: biochemical pActivity 4.4
- ALDH1A1 (aldehyde dehydrogenase 1 family member A1): biochemical pActivity 4.6
- KMT2A (lysine methyltransferase 2A): biochemical pActivity 5.05
- LMNA (lamin A/C): biochemical pActivity 4.75
- MEN1 (menin 1): biochemical pActivity 5.05
